Set: GOBP_REGULATION_OF_POTASSIUM_ION_TRANSMEMBRANE_TRANSPORT
Species: Mus musculus
Database: MSigDB 2026.2.Mm, GO biological process
Description: regulation of potassium ion transmembrane transport
Exact source: GO:1901379

Members (71):
- Abcc9 (ATP-binding cassette, sub-family C member 9)
- Ager (advanced glycosylation end product-specific receptor)
- Akap6 (A kinase anchor protein 6)
- Akap7 (A kinase anchor protein 7)
- Amigo1 (adhesion molecule with Ig like domain 1)
- Ank2 (ankyrin 2, brain)
- Ank3 (ankyrin 3, epithelial)
- Ano6 (anoctamin 6)
- Atp1b1 (ATPase, Na+/K+ transporting, beta 1 polypeptide)
- Atp1b2 (ATPase, Na+/K+ transporting, beta 2 polypeptide)
- Atp1b3 (ATPase, Na+/K+ transporting, beta 3 polypeptide)
- Bin1 (bridging integrator 1)
- Cab39 (calcium binding protein 39)
- Cacna1d (calcium channel, voltage-dependent, L type, alpha 1D subunit)
- Cav1 (caveolin 1, caveolae protein)
- Cav3 (caveolin 3)
- Cd63 (CD63 antigen)
- Crbn (cereblon)
- Dlg1 (discs large MAGUK scaffold protein 1)
- Dpp10 (dipeptidylpeptidase 10)
- Dpp6 (dipeptidylpeptidase 6)
- Edn3 (endothelin 3)
- Fhl1 (four and a half LIM domains 1)
- Flna (filamin, alpha)
- Fxyd2 (FXYD domain-containing ion transport regulator 2)
- Gnb2 (guanine nucleotide binding protein (G protein), beta 2)
- Kcnab1 (potassium voltage-gated channel, shaker-related subfamily, beta member 1)
- Kcnab2 (potassium voltage-gated channel, shaker-related subfamily, beta member 2)
- Kcnab3 (potassium voltage-gated channel, shaker-related subfamily, beta member 3)
- Kcnc1 (potassium voltage gated channel, Shaw-related subfamily, member 1)
- Kcnc2 (potassium voltage gated channel, Shaw-related subfamily, member 2)
- Kcne1 (potassium voltage-gated channel, Isk-related subfamily, member 1)
- Kcne2 (potassium voltage-gated channel, Isk-related subfamily, gene 2)
- Kcne3 (potassium voltage-gated channel, Isk-related subfamily, gene 3)
- Kcne5 (potassium voltage-gated channel subfamily E regulatory subunit 5)
- Kcng1 (potassium voltage-gated channel, subfamily G, member 1)
- Kcng3 (potassium voltage-gated channel, subfamily G, member 3)
- Kcng4 (potassium voltage-gated channel, subfamily G, member 4)
- Kcnh2 (potassium voltage-gated channel, subfamily H (eag-related), member 2)
- Kcnip1 (Kv channel-interacting protein 1)
- Kcnip2 (Kv channel-interacting protein 2)
- Kcnip3 (Kv channel interacting protein 3, calsenilin)
- Kcnip4 (Kv channel interacting protein 4)
- Kcnj2 (potassium inwardly-rectifying channel, subfamily J, member 2)
- Kcnmb1 (potassium large conductance calcium-activated channel, subfamily M, beta member 1)
- Kcnn2 (potassium intermediate/small conductance calcium-activated channel, subfamily N, member 2)
- Kcnn4 (potassium intermediate/small conductance calcium-activated channel, subfamily N, member 4)
- Kcnq1 (potassium voltage-gated channel, subfamily Q, member 1)
- Kcnrg (potassium channel regulator)
- Kcns1 (K+ voltage-gated channel, subfamily S, 1)
- Kcns2 (K+ voltage-gated channel, subfamily S, 2)
- Kel (Kell metallo-endopeptidase)
- Mtnr1b (melatonin receptor 1B)
- Nedd4 (neural precursor cell expressed, developmentally down-regulated 4)
- Nedd4l (neural precursor cell expressed, developmentally down-regulated gene 4-like)
- Nppa (natriuretic peptide type A)
- Oprk1 (opioid receptor, kappa 1)
- Prnp (prion protein)
- Pten (phosphatase and tensin homolog)
- Ptger3 (prostaglandin E receptor 3 (subtype EP3))
- Rapgef3 (Rap guanine nucleotide exchange factor (GEF) 3)
- Rgs4 (regulator of G-protein signaling 4)
- Rgs7 (regulator of G protein signaling 7)
- Snx27 (sorting nexin family member 27)
- Stk39 (serine/threonine kinase 39)
- Wnk1 (WNK lysine deficient protein kinase 1)
- Wnk2 (WNK lysine deficient protein kinase 2)
- Wnk3 (WNK lysine deficient protein kinase 3)
- Wnk4 (WNK lysine deficient protein kinase 4)
- Wwp2 (WW domain containing E3 ubiquitin protein ligase 2)
- Ywhae (tyrosine 3-monooxygenase/tryptophan 5-monooxygenase activation protein, epsilon polypeptide)
